microRNA set: chemokine (C-C motif) ligand 5 binding (GO:0071791)
Species: Mus musculus
Database: miEAA, GO Annotations indirect mature

microRNAs (2):
mmu-miR-3112-5p, mmu-miR-376b-3p
